Organism: Drosophila melanogaster
Source: FlyEnrichr library GO Biological Process 2018
Set type: genes annotated to a Gene Ontology biological process

Genes (24):
Rab8, GluRIIA, Tomosyn, Syt4, cac, nemy, rho-5, Frq1, sel, Rab26, Rab10, Rab3, Snap29, gbb, Dys, l(2)gl, Frq2, Exn, RabX4, twit, Gtp-bp, CASK, Mctp, cpx

Gene set: regulation of secretion by cell (GO:1903530)
